Organism: Homo sapiens
Source: ChEA3 tissue library, all tissues
Content: genes co-expressed with the factor in samples of this tissue

Co-expressed genes (300):
RP11-93O17.2, RP11-113I24.1, GBP1P1, SPATA4, SHOX, PCDHB1, HMGN1P14, PDGFA, MTHFD2P1, FADS3, PPARA, SLC60A2P1, KLLN, HTATSF1P1, BTBD7P1, PCNX2, PPM1N, DCUN1D3, GPR35, CHST5, SLC25A48, NABP1, ZNF688, GDPGP1, CACNA1A,
ZNF414, SULT1A1, CTD-2299E8.1, NOG, PLD5, FAM124A, UBTFL9, LPIN3, GPR85, RNASEH2B, ZNF26, FGF8, HNRNPA1P54, RP4-569D19.5, RP11-628J14.1, Z97634.3, TIMM50, BPNT1, RP11-43P5.1, AFMID, LIPH, RBM22P2, RSKR, MOGAT3, NTNG1,
MYO3B, SLC13A5, SPATA17, RP5-994D16.11, MIX23, SIX3, EMX2, RP11-358L22.2, CNNM2, AC006509.7, LRRC37A, COMMD4, RNF122, CDKL1, NEK8, ALG14, RAB12, SLC2A4, LRRC69, HNRNPA1P40, DNASE1, HS3ST1, RPSAP48, SAG, MMACHC,
MIXL1, RPS3AP46, TTC39C, YIPF4, RP11-179A10.2, PGBD4, DUSP9, MMAB, RP11-154D6.2, MARVELD2, LIN52, MARCKSL1P2, NEUROD2, GJD2, ARHGEF26, GTF2IP13, TRIM72, CTD-2521M24.4, SCUBE1, SFI1, RP11-38O23.4, TPH1, LMOD3, FBXL17, RP11-290O12.1,
NIFKP4, RP11-24B13.2, AC091493.1, CNR2, APOBEC3D, RP11-473P24.2, KCNJ3, RP13-93L13.2, TRIM41, ZNF397, RPGRIP1, RP5-928E24.4, CEP43, PTGIR, KIAA1210, BCDIN3D, SSH1, FOXP1, RHD, KCNJ2, PDZD7, IRF2BPL, HEPACAM, CD47, AC073055.2,
KXD1, TRIML2, PLCXD1, LYPD4, RP11-111M22.2, GPLD1, PLEKHA3, RPLP0P2, RP11-229P13.2, ZNF66, QPRT, SLITRK4, ITPRIPL1, SUZ12P1, ASGR1, MARVELD3, USP27X, IGDCC3, ZNHIT1, RP11-484L7.1, ZNF70, AC000367.1, NEDD9, SINHCAFP3, SCYL3,
FAM184B, RP11-354K4.1, CYP2W1, APOOL, USF1, NDUFV3, RP11-44M6.3, RP11-820K3.2, FGF18, VRK3, TFAP4, SLC25A45, PDE11A, OXA1L, DNMT3A, U2AF1L4, MACC1, RP11-350G24.2, CCNI2, BTN3A2, LRTM1, SDC3, AVL9, DPP6, RP11-503N18.5,
EEF1A1P31, BAP1, CPEB1, ZNF320, ABC7-42418200C9.1, MEMO1, ZBTB8B, PEAK3, AHSG, MIA2, ARID3B, DNAJB5P1, CMB9-22P13.1, FGFR4, RP11-694O4.1, HIC2, IGF2, CACNA1D, MED19, TNFSF13B, SP5, OSBPL6, PRRG3, ZC3H8, VWCE,
MYO15A, ZNF578, WIPF3, RP1-34L19.1, ZNG1C, CA5A, RRN3P3, PPIL6, RP11-617J18.1, RPS6KA6, BMPR1B, ZBTB8A, MTCO2P22, CNTLN, KLHL30, GMFB, PITX1, SENP2, ERCC4, SERAC1, TSLIG1, MLLT3, S1PR2, RGS16, MTND1P23,
RP3-455H14.1, USP8, METTL16, UBTFL11, MAST4, ONECUT3, TTC17, HSPA4, PGPEP1, IGF2BP1, LCMT2, PLAG1, RHBG, TTPAL, EFR3B, PRCP, ATAD3C, RPS2P45, PIGX, DMWD, EYA1, MAFF, IBA57, GPALPP1, RP11-324H7.1,
KRTAP5-4, PCDHA5, CSF2RA, ZC2HC1C, ZNF527, AHDC1, NPM1P40, AICDA, SYT14, CYCSP35, SCLY, RPL38, SCIN, C10orf67, SERPINF2, RHOXF2B, GPC3, NCR1, MST1P2, AC073065.3, ME2, STK33P1, PPM1K, ARIH1, NICOL1,
ST3GAL2, NOTUM, RNF168, CICP27, FOXD2, RP11-451G4.2, ANKRD13D, MRPS23, ZBTB20, ANKS4B, IGFBP1, SLITRK5, AGMAT, GCM1, AP1M1, RPL31P11, BPIFB2, KANK1, CCDC183, ZNF333, RPL32P3, CEP41, TSSC2, MS4A10, CD226

Transcription factor: ARID3A (AT-rich interaction domain 3A)
